Transcription factor: LIN28B (lin-28 RNA binding posttranscriptional regulator B)
Species: Homo sapiens
Database: ChEA3, GTEx co-expression library
Content: the 300 genes whose expression follows the factor's most closely across GTEx samples

Co-expressed genes (300):
DDX4, DCAF4L2, DDX25, RNF17, STK31, ASZ1, RBM46, HORMAD2, C5orf47, TDRD5, MAEL, GPR137, DAZL, MOV10L1, MARCHF11, TSPYL6, RBMXL2, SYCP3, MORC1, FKBP6, LINC01206, TERB1, SLC25A31, DMRTB1, NUP210L,
ZPBP2, HSF5, TEX14, SPATA22, CCDC172, HSF2BP, DNAJC5G, ZNF541, SMC1B, PRRC2A, CCDC158, SHCBP1L, TTC21A, LRRC27, CCDC157, SYCE1, MEIOC, DMRTC2, PRR19, ANKRD30BL, PHF7, IFT122, KDM4D, HORMAD1, TKTL2,
ZPBP, CCDC87, MEIOB, LINC00837, EXD1, EID3, MAJIN, LRRC73, SPATA33, SPDYA, WDR87, AGBL5, TCAM1P, SSX2IP, HDGFL1, DCAF4L1, BOLL, DEUP1, KRABD1, TDRD1, DNAAF8, DRC10, DSCR8, SYCP1, LINC02901,
EFCAB6, PPM1G, DNAH8, TUBB4B, ACRV1, ADAM2, CFAP184, SOX30, YBX2, TOPAZ1, BRDT, ACRBP, CCDC136, TERB2, TESMIN, SPACA1, SAMD15, GSTM3, C9orf43, PABPC3, SLC9B1, ABCA17P, COX8C, HENMT1, PAPOLB,
ADAD2, OSCP1, TEX30, KCTD19, ODAD4, PSMA8, RAB11FIP5, CTCFL, REXO5, PFN4, CFAP206, LEF1-AS1, TRIM36, TSGA10, C1orf94, GRK4, NUTM1, IQUB, ODF2, GTSF1, STKLD1, CCER1, LDHC, DMRT1, PIWIL1,
DRC5, LCA5L, SYNGR4, TUBA3C, TBL2, TPD52L3, C16orf96, SPINK2, SLCO6A1, CALR3, SLC25A3P1, SPA17, AURKC, PCSK4, ADAM29, SRPK2, ADAM30, TMEM225B, POM121L2, LRRC36, SMKR1, SCAND3, LRWD1, STAG3, RNF32,
CHCT1, FAM186B, ACR, SYCE3, ROPN1, KLHDC9, MARCHF10, MROH2B, CATSPERE, WDR62, PRPS1L1, KRT18P55, CATSPERT, NAA11, ADAD1, SPATA31F1, C18orf63, KLHL10, DDI1, CCDC42, LINC01606, CCNA1, RPL10L, USP29, LRRIQ3,
FBXO24, LIAT1, TTC29, FAM225A, FNDC11, TDRD12, GGA1, SPATA17, LINC00567, DYNLRB2, CABYR, CCNY, AKAP3, REDIC1, IHO1, SRRM2-AS1, BOD1L2, FAM228A, TULP2, RGS22, EIF4G3, FAR2P1, AXDND1, CCDC62, SEPTIN12,
ADAM32, ZFAND4, PASD1, EFCAB5, FAM217A, BTG4, KIF24, SPATA4, TMPRSS12, PDHA2, GKAP1, PIH1D2, ZC3H11D, TSPYL5, GARIN5A, REC114, MEX3B, PPP3R2, GALNTL5, SRSF12, CCT6B, GK2, ZNF473, LRTOMT, ZCWPW1,
ERICH2, PRSS54, FBXO15, DRC7, KASH5, SPATA31G1, TTC23L, TCP11, SPESP1, ANKRD7, OR2H1, TSBP1, SPATA31D1, RUVBL2, GLB1L, LINC01815, SLC9C2, CETN3, LINC00879, TCP10L, C16orf95, TLE4, NT5C1B, TSNAXIP1, SPATA16,
TBPL1, ROPN1B, DCC, CFAP53, ADAM18, C1orf167, ERICH6, PRKACG, ACTL8, SAYSD1, PCYT2, RPL39L, LYZL4, ABHD1, CATSPERG, KIF9, C1orf56, CSMD2-AS1, FAM229B, COX7B2, CATSPERD, RSPH6A, CFAP97D1, KDM5B, MAGEC2,
LYZL2, SSX3, C2orf42, RNF113B, RIBC2, ZC2HC1C, DRC2, GAPDHS, COX6B2, ACTL7B, CCDC110, TTLL13, IZUMO4, FAM221B, DPY19L2P2, DPCD, ZMYND10, TPTE2, TEKT3, C16orf90, MYADML, TSACC, PROCA1, TRIM71, GLIPR1L2
